Structure: g1
Species: Caenorhabditis elegans
Database: Alliance of Genome Resources curated wild-type expression
Description: Pharyngeal gland cell 1.
Identifier: WBbt:0003712
Parent terms: is a pharyngeal gland cell; part of terminal bulb
Child terms with annotated genes: g1P (22); g1AR (23); g1AL (23)

Genes expressed here (8):
- chs-2 (Chitin synthase chs-2;chitin synthase): (Nematoda Life Stage, in situ reporter) PMID:11589574
- F59B2.12 (uncharacterized protein): (Nematoda Life Stage, RNA in situ) PMID:7581456
- kel-1 (BTB domain-containing protein): (Nematoda Life Stage, immunohistochemistry) PMID:10421842
- pezo-1 (Piezo-type mechanosensitive ion channel component 1): (Nematoda Life Stage, in situ reporter) PMID:35100363
- pqn-8 (Prion-like-(Q/N-rich) domain-bearing protein 8): (Nematoda Life Stage, in situ reporter) PMID:11997343
- rsef-1 (Ras and EF-hand domain-containing protein homolog): (Nematoda Life Stage, in situ reporter) PMID:11997343
- wrt-3 (Warthog protein 3): (Nematoda Life Stage, in situ reporter) PMID:10523520
- ztf-11 (Zinc finger protein ztf-11): (Nematoda Life Stage, in situ reporter) PMID:11997343

Further genes annotated to more specific terms (24):
- srlf-30 (SXP/RAL-2 family protein Ani s 5-like cation-binding domain-containing protein)
- phat-5 (ShKT domain-containing protein)
- Y76B12C.3 (Selenoprotein F;Selenoprotein F/M domain-containing protein)
- inx-9 (Innexin)
- phat-3 (ShKT domain-containing protein)
- hlh-2 (Helix-loop-helix protein hlh-2)
- phat-1 (ShKT domain-containing protein)
- lys-8 (LYSozyme)
- T05B4.13 (ShKT domain-containing protein)
- sptf-3 (Specificity protein transcription factor 3)
- rig-5 (Ig-like domain-containing protein)
- inx-11 (Innexin;Innexin-11)
- inx-7 (Innexin;Innexin-7)
- phat-4 (ShKT domain-containing protein)
- phat-6 (PHAryngeal gland Toxin-related)
- F15D4.5 (CCHC-type domain-containing protein)
- nlr-1 (Neurexin like receptor 1)
- scl-3 (SCP domain-containing protein)
- B0280.7 (uncharacterized protein)
- phat-2 (ShKT domain-containing protein)
- Y8A9A.2 (Flo11 domain-containing protein)
- inx-18 (Innexin)
- nas-12 (Zinc metalloproteinase nas-12)
- unc-7 (Innexin;Innexin unc-7)
